Organism: Homo sapiens
Source: miEAA, miRPathDB GO Biological process mature

microRNAs (1):
- hsa-miR-4463

microRNA set: motile cilium assembly
